# body vacuole WBPhenotype:0001395

Organism: Caenorhabditis elegans
Source: WormEnrichr library RNAi Phenotypes WormBase 2018
Set type: genes associated with a phenotype

Genes (49):
cdr-4 cdr-6 dlg-1 F02D8.1 grd-10 grd-12 grd-13 grd-14 grd-3 grd-4 grd-5 grd-7 grd-8 hog-1 nhr-60 pccb-1 ptc-1 ptc-3 ptr-1 ptr-10 ptr-11 ptr-12 ptr-13 ptr-14 ptr-16
ptr-18 ptr-2 ptr-20 ptr-21 ptr-22 ptr-23 ptr-3 ptr-4 ptr-5 ptr-6 ptr-8 qua-1 tni-1 tni-3 unc-27 wrt-1 wrt-10 wrt-2 wrt-3 wrt-4 wrt-5 wrt-6 wrt-7 Y49E10.4
